Congenital Muscular Dystrophy due to Partial LAMA2 Deficiency
Homo sapiens, Rat Genome Database disease ontology annotations

Identifier: DOID:9007352
Parent terms: is a congenital merosin-deficient muscular dystrophy 1A
Evidence codes: IAGP association of genotype and phenotype

Genes annotated directly (1):
- LAMA2 (laminin subunit alpha 2): IAGP from ClinVar; IAGP from ClinVar PMID:10852549; IAGP from ClinVar PMID:12552556; 11 more
